Organism: Mus musculus
Source: miEAA, miRBase Seed family mature

microRNAs (1):
mmu-miR-6957-3p

microRNA set: GGAUCUC
